Gene list: microtubule polymerization (GO:0046785)
Species: Caenorhabditis elegans
Database: WormEnrichr library GO Biological Process AutoRIF
Set type: genes linked to the term through PubMed papers that mention both

Genes (27):
air-1, cebp-1, ced-10, che-12, cls-2, cls-3, dlk-1, fan-1, klp-7, mec-12, mec-7, mig-10, mkk-4, plk-1, pmk-3, ptrn-1, rad-51, spd-2, spd-5, sun-1, tac-1, tbb-2, unc-6, unc-84, zyg-12,
zyg-8, zyg-9
